Human papillomavirus type 115 early protein E1 (gene: E1)
Homo sapiens, Enrichr library Virus-Host PPI P-HIPSTer 2020

Set type: human proteins that interact, or are predicted to interact, with a virus or viral protein
Resource: http://phipster.org/

Genes (26):
- TERF2 (telomeric repeat binding factor 2)
- NPM1 (nucleophosmin 1)
- RBL1 (RB transcriptional corepressor like 1)
- FN1 (fibronectin 1)
- TK1 (thymidine kinase 1)
- VCAM1 (vascular cell adhesion molecule 1)
- STAT1 (signal transducer and activator of transcription 1)
- BRCA1 (BRCA1 DNA repair associated)
- RBL2 (RB transcriptional corepressor like 2)
- MDM2 (MDM2 proto-oncogene)
- SRC (SRC proto-oncogene, non-receptor tyrosine kinase)
- GRB2 (growth factor receptor bound protein 2)
- TERF1 (telomeric repeat binding factor 1)
- ATM (ATM serine/threonine kinase)
- SQSTM1 (sequestosome 1)
- ELAVL1 (ELAV like RNA binding protein 1)
- APP (amyloid beta precursor protein)
- RAD23B (RAD23 nucleotide excision repair protein B)
- UBC (ubiquitin C)
- TRIM28 (tripartite motif containing 28)
- RB1 (RB transcriptional corepressor 1)
- STAT3 (signal transducer and activator of transcription 3)
- SIRT1 (sirtuin 1)
- VCP (valosin containing protein)
- TARS1 (threonyl-tRNA synthetase 1)
- TAP2 (transporter 2, ATP binding cassette subfamily B member)
